Organism: Drosophila melanogaster
Source: Alliance of Genome Resources disease annotations
Evidence codes: IEA electronic annotation

Associated genes (1):
- mRpL44 (mitochondrial ribosomal protein L44): implicated via orthology, IEA based on MRPL3 (Sce), MRPL44 (Hsa)

Disease: combined oxidative phosphorylation deficiency 16
A combined oxidative phosphorylation deficiency that has material basis in homozygous or compound heterozygous mutation in the MRPL44 gene on chromosome 2q36.1.
Identifier: DOID:0111469
Synonyms: COXPD16; infantile hypertrophic cardiomyopathy due to MRPL44 deficiency
Parent terms: is a autosomal recessive disease; is a combined oxidative phosphorylation deficiency
